SGC-7901_cell
Homo sapiens, Enrichr library Jensen TISSUES

Set type: genes or proteins expressed in a tissue or cell type
Resource: http://tissues.jensenlab.org/

Genes (9):
- GSE1 (Gse1 coiled-coil protein)
- QTGAL (queuosine-tRNA galactosyltransferase)
- RUFY3 (RUN and FYVE domain containing 3)
- CALN1 (calneuron 1)
- CASP3 (caspase 3)
- GKN2 (gastrokine 2)
- OR2D2 (olfactory receptor family 2 subfamily D member 2)
- TSPAN9 (tetraspanin 9)
- SGCB (sarcoglycan beta)
